# growth auxotrophic for antioxidant

Organism: Schizosaccharomyces pombe
Source: PomBase single-locus phenotype annotations

A cell population phenotype in which a cell population grows only in the presence of an antioxidant in the vegetative growth phase of the life cycle.

Genes whose perturbation gives this phenotype (11):
- coq10 (ubiquinone-binding protein Coq10): coq10-L63A,W104A (amino_acid_mutation, Not assayed or wild type, cell growth assay) PMID:19120452; coq10-W104A (amino_acid_mutation, Not assayed or wild type, cell growth assay) PMID:19120452; coq10-L63A (amino_acid_mutation, Not assayed or wild type, cell growth assay) PMID:19120452; 1 more
- coq3 (hexaprenyldihydroxybenzoate methyltransferase Coq3): coq3delta (deletion, cell growth assay) PMID:24911838
- coq4 (ubiquinone biosynthesis protein Coq4): coq4delta (deletion, cell growth assay) PMID:24911838
- coq5 (C-methytransferase): coq5delta (deletion, cell growth assay) PMID:24911838
- coq6 (monooxygenase Coq6): coq6delta (deletion, cell growth assay) PMID:24911838
- coq7 (ubiquinone biosynthesis protein Coq7): coq7delta (deletion, cell growth assay) PMID:24911838
- coq8 (protein kinase COQ8): coq8delta (deletion, cell growth assay) PMID:14695938; coq8delta (deletion, cell growth assay) PMID:24911838; coq8delta (deletion, cell growth assay) PMID:19120452
- coq9 (ubiquinone biosynthesis protein Coq9): coq9delta (deletion, cell growth assay) PMID:24911838
- dlp1 (decaprenyl diphosphate synthase subunit 2 Dlp1): dlp1delta (deletion, cell growth assay) PMID:24911838
- dps1 (decaprenyl diphosphate synthase subunit Dps1): dps1delta (deletion, cell growth assay) PMID:16262699; dps1delta (deletion, cell growth assay) PMID:24911838
- ppt1 (para-hydroxybenzoate--polyprenyltransferase Ppt1): ppt1delta (deletion, cell growth assay) PMID:14695938; ppt1delta (deletion, cell growth assay) PMID:11092853; ppt1delta (deletion, cell growth assay) PMID:24911838

Identifier: FYPO:0000246
Synonyms: antioxidant required for cell population growth; antioxidant required for growth; antioxidant required for vegetative cell growth; growth defect, requires antioxidant for growth
Parent terms: is a auxotrophy
